Organism: Homo sapiens
Source: DisGeNET, all sources
Class: Finding

Score 0.1 to 0.3 (11):
ABAT, FKTN, FGFR2, LARGE1, WASHC5, POMT1, POMT2, VSX1, ARID1B, FKRP, CSPP1

Disease: Posterior fossa cyst
UMLS: C1857353
